Disease: immunodeficiency 20
Species: Homo sapiens
Database: Alliance of Genome Resources disease annotations
Description: A primary immunodeficiency disease characterized by a defect in spontaneous NK cell cytotoxicity that has material basis in homozygous or compound heterozygous mutation in the FCGR3A gene on chromosome 1q23.3.
Identifier: DOID:0111941
Synonyms: autosomal recessive primary immunodeficiency with defective spontaneous natural killer cell cytotoxicity; autosomal recessive primary immunodeficiency with defective spontaneous NK cell cytotoxicity; CD16 deficiency; IMD20
Parent terms: is a autosomal recessive disease; is a primary immunodeficiency disease
Evidence codes: IAGP association of genotype and phenotype

Associated genes (1):
- FCGR3A (Fc gamma receptor IIIa): implicated, IAGP
